Organism: Candida tropicalis MYA-3404
Source: Gene Ontology annotations
Aspect: biological process
Evidence codes: IEA electronic annotation

Genes annotated directly (1):
- MYO5 (myosin 5): acts upstream of or within, IEA

Further genes annotated to more specific terms (3):
APM4 RBT5 CTRG_00099

GO term: receptor-mediated endocytosis
An endocytosis process in which cell surface receptors ensure specificity of transport. A specific receptor on the cell surface binds tightly to the extracellular macromolecule (the ligand) that it recognizes; the plasma-membrane region containing the receptor-ligand complex then undergoes endocytosis, forming a transport vesicle containing the receptor-ligand complex and excluding most other plasma-membrane proteins. Receptor-mediated endocytosis generally occurs via clathrin-coated pits and vesicles.
Identifier: GO:0006898
Synonyms: receptor mediated endocytosis
Parent terms: is a endocytosis; is a vesicle-mediated transport
Child terms with annotated genes: endocytic hemoglobin import into cell (2); clathrin-dependent endocytosis (1)
